Organism: Homo sapiens
Source: Rat Genome Database disease ontology annotations
Evidence codes: IAGP association of genotype and phenotype

Genes annotated directly (1):
- KCNJ2 (potassium inwardly rectifying channel subfamily J member 2): IAGP PMID:12045162

Further genes annotated to more specific terms (8):
SLC25A26, KCNJ18, CACNA1S, GH-LCR, HLA-B, CLCN1, KCNE3, SCN4A

Disease: familial periodic paralysis
A metal metabolism disorder that is characterized by episodes of muscle paralysis in which the affected muscles become flaccid and the deep tendon reflexes disappear. Between the episodes the affected muscles usually work normally, and that are caused by mutations in genes involved in the sodium and calcium channels in nerve cells.
Identifier: DOID:1029
Synonyms: familial periodic paralyses; normokalemic periodic paralyses; normokalemic periodic paralysis
Parent terms: is a muscular disease; is a metal metabolism disorder
Child terms with annotated genes: hyperkalemic periodic paralysis (3); hypokalemic periodic paralysis (7); Normokalemic Periodic Paralysis, Potassium-Sensitive (1)
